# Bardet-Biedl syndrome 10

Organism: Homo sapiens
Source: Alliance of Genome Resources disease annotations
Evidence codes: IAGP association of genotype and phenotype; IEA electronic annotation

A Bardet-Biedl syndrome that has material basis in homozygous or compound heterozygous mutation in the BBS10 gene on chromosome 12q21.

Associated genes (2):
- CCT5 (chaperonin containing TCP1 subunit 5): implicated via orthology, IEA based on CCT5 (Sce)
- BBS10 (Bardet-Biedl syndrome 10): implicated, IAGP | implicated via orthology, IEA based on Bbs10 (Mmu)

Identifier: DOID:0110132
Synonyms: Bardet-Biedl syndrome type 10; BBS10; BBS10-related condition
Parent terms: is a Bardet-Biedl syndrome
